# UBR5

Organism: Homo sapiens
Source: Enrichr library BioPlex 2017
Set type: proteins that physically interact with the named protein or belong to its complex
Resource: http://bioplex.hms.harvard.edu/

Genes (12):
- CALR3 (calreticulin 3)
- DDX28 (DEAD-box helicase 28)
- F9 (coagulation factor IX)
- HNRNPLL (heterogeneous nuclear ribonucleoprotein L like)
- LYZL1 (lysozyme like 1)
- P4HA3 (prolyl 4-hydroxylase subunit alpha 3)
- PDGFD (platelet derived growth factor D)
- POGLUT1 (protein O-glucosyltransferase 1)
- PPAN (peter pan homolog)
- PRMT2 (protein arginine methyltransferase 2)
- PRSS37 (serine protease 37)
- STX11 (syntaxin 11)
